# PMC6859500-mmc3.xls-up 24H Vs 0h-Unnamed 13

Organism: Homo sapiens
Source: Enrichr library Rummagene signatures
Set type: gene sets mined from supplementary tables of open-access papers
Resource: https://rummagene.com/

Labelled up (43):
BBC3, BCL2L1, BMP6, CDH11, CDKN1A, CDKN2A, CTNND1, DDR2, ESRP2, FN1, FZD7, IGF2, ITGAV, LAMA3, LAMB3, LATS2, MBNL1, MMP13, MMP3, MMP9, MT1X, MT2A, OPN1LW, OPN1MW, OPN1MW2,
OPN1MW3, PDGFRB, RAC1, RHOB, SLC39A6, SNAI2, SRC, TCF3, TGFB2, TP73, VDR, VEGFA, VEGFB, VEGFC, VIM, WDR5, WNT2, WNT7A

Study: PMC6859500
